Organism: Homo sapiens
Source: ChEA3 tissue library, heart
Content: genes co-expressed with the factor in samples of this tissue

Co-expressed genes (300):
ELOA, ZSCAN32, CSNK2A1, PDP2, MNT, NOL10, SETMAR, NAF1, RAD52, FAM216A, PCGF3, ZNF433, BCDIN3D, CSNK1G1, ZNF140, HSPA14, MED6, LRRC37A17P, USP3, ZNF133, IFT38, PDPK1, NBPF1, SMAD1, APOBEC3F,
CSNK1A1, PPFIA1, TMEM260, CFAP44, TMF1, ERMAP, NBPF3, POLR1E, ODF2, OBI1, METTL6, DUSP18, RNF185, DONSON, GANC, PRDM4, ZNF322, ZBTB35, DET1, WARS2, LRRC37BP1, SLX4, EIF4ENIF1, C14orf93, ANKFY1,
LINC00680, FAM168A, DTWD1, ZNF701, MON1B, FBXO25, L3HYPDH, EDRF1, ZNF225, ARMCX4, MGAT2, TTC5, ZNF410, HDX, FUT4, STX6, STX17, ROCK1, ZNF816, KIF13B, YY1, FBXW8, EIF4E2, RIC1, RBM4B,
CLUHP3, EIF2AK3, ZNF773, COG7, USP30, ST7, CTTNBP2NL, WRN, AMMECR1L, ALG14, FADD, SHQ1, ZKSCAN7, SLC30A5, MRPS31P5, UBE2Q2, SEC22B, GALNT11, BRD3OS, MAP9, WDR89, JRK, ATP6AP1L, ZNF154, TMEM128,
ZRANB1, IFT70B, TCTN2, STAM, MYADM, LL22NC03-80A10.6, ZFAT, SLC50A1, NSUN3, ARMC5, PDPR, TIMM23B, EIF2B2, NANP, CREB1, EAF1, ZNF23, AMZ1, WDR70, ZC3H10, NOP14, AP4B1, EHBP1, ACVR2A, DCP1A,
MTERF1, C5orf34, SLC25A51, SIAH1, MED27, PDPK2P, MATN1, RNF32, GTF2IP20, MED8, NFATC3, ZNF337, ACBD3, ERVK3-1, ARHGAP11B, CENPBD1P, ZNF267, MMAA, AGAP1, NAALADL2, SUZ12P1, UBOX5, OAZ3, EXO5, GUSBP1,
POFUT1, CCDC148, PARG, ZNF550, FBXL13, RP3-449O17.1, ZNF778, THUMPD3, MOSMO, ALG10, KRABD4, DNM1P46, PTPN9, ZNF256, CHSY3, CAPN5, FAM91A1, FOXK2, ITPRIPL2, CCDC32, GPR61, PRR4, POLR1HASP, SPTY2D1, UNC119B,
BEST4, CENPN, RCL1, SENP8, DHX57, OS9, ZNF79, FAM53C, LRRC37B, STRIP1, ANKRD18EP, RCAN3, PDXDC1, ZSWIM8, POMT1, IQUB, CD27, RPP38, SMURF1, RP11-345P4.6, LSM11, IFT70A, CIBAR1, CCDC13, NBPF11,
ZBTB45, ERCC8, CTD-2331H12.8, GPATCH2L, RBFA, NBPF15, ZFTA, CDYL2, GPN1, ANKEF1, INTS12, HAUS2, CDC40, TZMP1, RP11-113D6.10, PRPF18, TTLL1, ARSD, FAM149B1, CCDC157, SYT16, SPATA17, BPHL, SELENON, RP1-283E3.4,
CA5B, BMS1, VDAC1P8, CRAMP1, RP11-1023L17.1, UBE2Q2P16, UBXN8, NSUN6, MRPS31P4, ZDHHC4, FAM231D, ZMYND10, HEATR3, ZFP41, INCA1, RPL23AP53, MFSD11, TAOK1, YAP1, RAB40A, PCBP2, RCN1, GFOD3P, API5, ACBD6,
CHMP1B2P, GTF2IP12, TPTE2P2, RP5-1021I20.4, ALX3, RP11-174O3.3, NKAPP1, KIF27, LMLN, RP11-89K11.1, FAM86B1, TPH1, USP6NL, IK, TIRAP, CYP2E1, ZNRF2P2, ARMH4, OGFOD2, WDR81, SNX18P3, YTHDF3, PHLPP2, KIF9, DFFB,
BRI3BP, ZNF629, TLCD4-RWDD3, KCTD13, ZNF174, RBKS, DAGLA, IQCH, ALKBH6, WASHC2C, CTD-3092A11.1, SAXO2, SLC13A4, SERHL2, LINC03040, HNRNPA1L2, ZNF57, TPTE2P5, USP10, AC010980.2, CTC-281F24.5, ANKRD18A, PLA2G15, RIOX1, RP11-384K6.6

Transcription factor: ZNF275 (zinc finger protein 275)
